# mitotic cytokinesis (GO:0000281)

Organism: Caenorhabditis elegans
Source: WormEnrichr library GO Biological Process 2018
Set type: genes annotated to a Gene Ontology biological process

Genes (34):
rack-1, mlc-4, act-3, cdc-14, evl-20, act-2, ani-3, C18B2.5, ani-1, ify-1, lem-2, cyk-4, cpg-1, icp-1, cls-2, rtkn-1, nmy-2, ocrl-1, mbk-2, cdt-1, gld-3, ect-2, nop-1, unc-59, mlc-5,
ani-2, emr-1, csn-3, cpg-2, unc-61, sep-1, ptr-2, act-1, csc-1
